Organism: Canis lupus familiaris
Source: Gene Ontology annotations
Aspect: molecular function
Evidence codes: IEA electronic annotation

Genes annotated directly (1):
- GPC3 (glypican 3): enables, IEA

GO term: peptidyl-dipeptidase inhibitor activity
Binds to and stops, prevents or reduces the activity of a peptidyl-dipeptidase. Peptidyl-dipeptidase activity catalyzes the release of C-terminal dipeptides from a polypeptide chain.
Identifier: GO:0060422
Parent terms: is a peptidase inhibitor activity
